GO term: formaldehyde catabolic process
Species: Gallus gallus
Database: Gene Ontology annotations
Description: The chemical reactions and pathways resulting in the breakdown of formaldehyde (methanal, H2C=O), the simplest aldehyde.
Identifier: GO:0046294
Synonyms: formaldehyde breakdown; formaldehyde catabolism; formaldehyde degradation; methanal catabolic process; methanal catabolism
Parent terms: is a small molecule catabolic process; is a aldehyde catabolic process; is a formaldehyde metabolic process; is a cellular detoxification of aldehyde
Aspect: biological process
Evidence codes: IEA electronic annotation

Genes annotated directly (1):
- ESD (esterase D): involved in, IEA
